Organism: Homo sapiens
Source: miEAA, miRBase Seed family mature

microRNAs (1):
- hsa-miR-767-5p

microRNA set: GCACCAU
